lethal congenital contracture syndrome 9
Danio rerio, Alliance of Genome Resources disease annotations

A lethal congenital contracture syndrome characterized by multiple flexion and extension contractures resulting from reduced or absent fetal movement that has material basis in homozygous mutation in the GPR126 gene on chromosome 6q24.

Identifier: DOID:0061265
Synonyms: ADGRG6-related condition; LCCS9
Parent terms: is a lethal congenital contracture syndrome
Evidence codes: IEA electronic annotation

Associated genes (1):
- adgrg6 (adhesion G protein-coupled receptor G6): implicated via orthology, IEA based on ADGRG6 (Hsa)
